Set: Interleukin-7 Signaling R-HSA-1266695
Species: Homo sapiens
Database: Enrichr library Reactome 2022
Set type: genes taking part in a curated pathway
Resource: https://reactome.org/download-data

Genes (25):
- BRWD1 (bromodomain and WD repeat domain containing 1)
- CISH (cytokine inducible SH2 containing protein)
- CRLF2 (cytokine receptor like factor 2)
- H3C13 (H3 clustered histone 13)
- H3C7 (H3 clustered histone 7)
- IL2RG (interleukin 2 receptor subunit gamma)
- IL7 (interleukin 7)
- IL7R (interleukin 7 receptor)
- IRS1 (insulin receptor substrate 1)
- IRS2 (insulin receptor substrate 2)
- JAK1 (Janus kinase 1)
- JAK3 (Janus kinase 3)
- PIK3R1 (phosphoinositide-3-kinase regulatory subunit 1)
- PIK3R2 (phosphoinositide-3-kinase regulatory subunit 2)
- PIK3R3 (phosphoinositide-3-kinase regulatory subunit 3)
- RAG1 (recombination activating 1)
- RAG2 (recombination activating 2)
- SMARCA4 (SWI/SNF related BAF chromatin remodeling complex subunit ATPase 4)
- SOCS1 (suppressor of cytokine signaling 1)
- SOCS2 (suppressor of cytokine signaling 2)
- SOS1 (SOS Ras/Rac guanine nucleotide exchange factor 1)
- STAT3 (signal transducer and activator of transcription 3)
- STAT5A (signal transducer and activator of transcription 5A)
- STAT5B (signal transducer and activator of transcription 5B)
- TSLP (thymic stromal lymphopoietin)
